Organism: Drosophila melanogaster
Source: FlyBase phenotype annotations (phenotypic class, or the anatomical structure affected)

Genes whose perturbation gives this phenotype (117):
- AMPKalpha (AMP-activated protein kinase alpha subunit): AMPKα<1> PMID:22248825
- amx (almondex): amx<1> (embryonic stage 8, maternal effect, increased number) PMID:18331889
- ana (anachronism): ana<1> PMID:7916657; ana<8> (third instar larval stage) PMID:7743929
- ari-2 (ariadne 2): ari-2<07768> (somatic clone) PMID:12818174
- asl (asterless): asl<2> PMID:11245579
- asp (abnormal spindle): asp<1> (larval stage) PMID:9648737
- aurA (aurora A): aurA<949> (third instar larval stage, conditional) PMID:30612150; aurA<949> (third instar larval stage) PMID:30612150; aurA<87Ac-3> (supernumerary & brain) PMID:17182871; 8 more
- baz (bazooka): baz<4> (P-stage, somatic clone) PMID:12526793
- bib (big brain): bib<1> (embryonic stage) PMID:1295737
- brat (brain tumor): brat<2L-150-11> (somatic clone) PMID:16564014; brat<2L-192-9> (somatic clone) PMID:16564014; brat<2L-150-11> (increased number) PMID:16564014; 1 more
- brk (brinker): brk<M68> PMID:10727857; brk<E427> PMID:10727857
- bsk (basket): bsk<flp147E> (progressive, somatic clone) PMID:23264732
- BubR1 (Bub1-related kinase): BubR1<Rev1> PMID:16162651; BubR1<k06109> PMID:16162651
- cas (castor): cas<24> PMID:18510932
- Cdc42 (Cell division cycle 42): Cdc42<3> (third instar larval stage) PMID:17726059
- chinmo (Chronologically inappropriate morphogenesis): chinmo<1> (somatic clone) PMID:19525942
- cnn (centrosomin): cnn<HK21> (somatic clone, increased number) PMID:19619498; cnn<HK21> PMID:11231128; cnn<HK21> (increased number) PMID:19619498
- Cul1 (Cullin 1): Cul1<k01207> (somatic clone) PMID:12818174
- DAAM (Dishevelled Associated Activator of Morphogenesis): DAAM<Ex68> (somatic clone) PMID:26180192
- Delta (delta): Delta<3> PMID:9550718
- Dg (Dystroglycan): Dg<O86> PMID:25232965; Dg<O55> PMID:25232965; Dg<O86> (somatic clone) PMID:25232965
- dlg1 (discs large 1): dlg1<14> (embryonic stage, germline clone) PMID:11117748
- dom (domino): dom<6> PMID:11262242; dom<k08108> PMID:11262242; dom<2> PMID:11262242; 1 more
- Dronc (Death regulator Nedd2-like caspase): Dronc<30> (late third instar larval stage) PMID:15922568; Dronc<11> (late third instar larval stage) PMID:15922568
- E(spl)m8-HLH (Enhancer of split m8, helix-loop-helix): E(spl)m8-HLH<Drv202.96> PMID:9550718
- E(z) (Enhancer of zeste): E(z)<731> (somatic clone) PMID:17287254
- E2f1 (E2F transcription factor 1): E2f1<rM729> PMID:7601349
- eff (effete): eff<8> (somatic clone) PMID:12818174
- Egfr (Epidermal growth factor receptor): Egfr<f2> PMID:9693134
- Elp6 (Elongator complex protein 6): Elp6<05137> (third instar larval stage) PMID:22645656
- ems (empty spiracles): ems<3> (adult stage, somatic clone) PMID:17314131; ems<3> (somatic clone) PMID:19055770; ems<3> (pupal stage, somatic clone) PMID:17314131
- ens (ensconsin): ens<HP36480> PMID:24687279
- Fen1 (Flap endonuclease 1): Fen1<EY12786> (larval stage) PMID:24598157
- Fer1HCH (Ferritin 1 heavy chain homologue): Fer1HCH<00451> (embryonic stage) PMID:26192321
- Fer2LCH (Ferritin 2 light chain homologue): Fer2LCH<00035> (embryonic stage) PMID:26192321
- fir (fireworks): fir<unspecified> (larval stage)
- fra (frazzled): fra<3> (increased number, somatic clone) PMID:35472309
- fzy (fizzy): fzy<5032> (larval stage, somatic clone) PMID:24598157; fzy<4> (larval stage, somatic clone) PMID:24598157; fzy<5032> (larval stage) PMID:24598157
- Gbeta13F (G protein beta subunit 13F): Gβ13F<Δ15> (germline clone) PMID:12781133; Gβ13F<f261> (germline clone) PMID:12781133
- Ggamma1 (G protein gamma subunit 1): Gγ1<N159> PMID:14981094
- Grip71 (Grip71): Grip71<GE30807> PMID:16476773
- gwl (greatwall): gwl<716> PMID:14970188; gwl<unspecified> PMID:14970188
- hh (hedgehog): hh<ts2> (larval stage, increased number, temperature conditional) PMID:12645928; hh<21> (larval stage, increased number) PMID:12645928
- hiw (highwire): hiw<EMS> (somatic clone) PMID:12818174
- Invadolysin (invadolysin): Invadolysin<1> PMID:15557119
- Itpr (Inositol 1,4,5,-trisphosphate receptor): Itpr<1> (larval stage, maternal effect) PMID:9208856
- jub (Ajuba LIM protein): jub<E1> (somatic clone) PMID:21402878
- klu (klumpfuss): klu<212lR51C> (ectopic, somatic clone) PMID:23665475
- l(2)gl (lethal (2) giant larvae): l(2)gl<4> (third instar larval stage) PMID:14657233; l(2)gl<4> (embryonic stage, germline clone) PMID:11117748
- l(3)hem (lethal (3) hematopoiesis missing): l(3)hem<1>
- l(3)mbt (lethal (3) malignant brain tumor): l(3)mbt<ts1> (heat sensitive) PMID:8507589; l(3)mbt<ts1> (larval stage, heat sensitive) PMID:2518684; l(3)mbt<unspecified> (heat sensitive) PMID:2125556
- Lkb1 (Lkb1 kinase): Lkb1<4A4-2> PMID:22248825
- lmgA (lemming A): lmgA<03424> (somatic clone) PMID:12818174
- loco (locomotion defects): loco<P283> PMID:15937221
- lwr (lesswright): lwr<05486> (somatic clone) PMID:12818174
- Mad1 (Mitotic arrest-deficient 1): Mad1<1> (larval stage) PMID:21511728
- mam (mastermind): mam<10> PMID:9550718
- mbt (mushroom bodies tiny): mbt<P1> PMID:9811608
- Mcm3 (Minichromosome maintenance 3): Mcm3<smu> (pupal stage) PMID:27283469
- mdlc (midlife crisis): mdlc<c04701> (somatic clone) PMID:24026126
- mei-41 (meiotic 41): mei-41<D3> (third instar larval stage) PMID:17227890; mei-41<29D> (third instar larval stage) PMID:30612150
- Mgtor (Megator): Mgtor<k03905> (somatic clone, third instar larval stage) PMID:28744001
- mldr (mulder): mldr<B> (larval stage) PMID:27131785; mldr<C> (larval stage) PMID:27131785
- mora (morgana): mora<c02881> (third instar larval stage) PMID:20230755
- mst (misato): mst<2> (larval stage) PMID:21285248; mst<3> (larval stage) PMID:21285248
- mts (microtubule star): mts<299> (increased number) PMID:19502489
- mud (mushroom body defect): mud<2> (increased number, third instar larval stage) PMID:20696378
- Myb (Myb oncogene-like): Myb<MH107> PMID:18316477
- N (Notch): N<int.hs> (heat sensitive) PMID:10903173; N<l1N-ts1> PMID:17805297; N<int.Act5C> PMID:8343960; 1 more
- Nct (Nicastrin): Nct<R46> (embryonic stage, germline clone) PMID:11781576
- nerfin-1 (nervous fingers 1): nerfin-1<159> (ectopic, larval stage, somatic clone) PMID:28242614
- neur (neuralized): neur<12> PMID:9550718
- numb (numb): numb<2> (somatic clone, increased number) PMID:17182871; numb<15> (somatic clone, increased number) PMID:22140513; numb<15> (somatic clone, increased number) PMID:21558368; 1 more
- orb2 (orb2): orb2<c06090> (embryonic stage) PMID:21900268; orb2<e01925> (embryonic stage) PMID:21900268
- Pc (Polycomb): Pc<15> (somatic clone) PMID:17287254
- Pfdn2 (Prefoldin 2): Pfdn2<Δ10> (third instar larval stage) PMID:27025979; Pfdn2<Δ17> (increased number, third instar larval stage) PMID:27025979; Pfdn2<Δ10> (increased number, third instar larval stage) PMID:27025979; 2 more
- pins (partner of inscuteable): pins<193> (larval stage) PMID:10875939; pins<P89> PMID:12526793; pins<P89> (third instar larval stage) PMID:27025979; 1 more
- polo (polo): polo<S025604> (somatic clone) PMID:17805297; polo<2> PMID:9730982; polo<1> PMID:9730982; 2 more
- pon (partner of numb): pon<unspecified> (somatic clone) PMID:17805297
- Pp1-87B (Protein phosphatase 1 at 87B): Pp1-87B<1311> PMID:8224813; Pp1-87B<87Bg-2> PMID:8224813; Pp1-87B<1455> PMID:8224813; 3 more
- pros (prospero): pros<17> (somatic clone) PMID:16564014; pros<17> PMID:25354199
- rad50 (rad50): rad50<Δ5.1> (third instar larval stage) PMID:30612150
- rho (rhomboid): rho<7M43> PMID:9693134; rho<6> PMID:9693134
- robo1 (roundabout 1): robo1<1> (increased number, somatic clone) PMID:35472309
- rod (rough deal): rod<X-1> PMID:24598157
- Rpn6 (Regulatory particle non-ATPase 6): Rpn6<k00103> (somatic clone) PMID:12818174
- Rpn8 (Regulatory particle non-ATPase 8): Rpn8<k08003> (somatic clone) PMID:12818174
- SAK (Sak kinase): SAK<Ubi.GFP> (increased number) PMID:18555779; SAK<Ubi.GFP> PMID:21402878
- Sce (Sex combs extra): Sce<1> (somatic clone) PMID:17287254
- Scm (Sex comb on midleg): Scm<D1> (somatic clone) PMID:17287254
- scrib (scribble): scrib<1> (embryonic stage) PMID:15536119
- scu (scully): scu<A> (larval stage) PMID:27131785; scu<D> (larval stage) PMID:27131785; scu<4058> (larval stage) PMID:27131785
- Set8 (SET domain containing 8): Set8<20> (third instar larval stage) PMID:17227890
- Sgt1 (suppressor-of-G2-allele-of-skp1): Sgt1<c01268> PMID:19131964; Sgt1<s2383> PMID:22248825
- Shmt (Serine hydroxymethyl transferase): Shmt<m3-5> (decreased number, larval stage) PMID:36896963
- sle (slender lobes): sle<057> PMID:15848394
- slmb (supernumerary limbs): slmb<UU11> (somatic clone) PMID:25053431
- smid (smallminded): smid<C161> (larval stage) PMID:9767094
- so (sine oculis): so<unspecified> PMID:18089014
- spn-A (spindle A): spn-A<1> (third instar larval stage) PMID:30612150
- sqh (spaghetti squash): sqh<AX3> (larval stage, somatic clone) PMID:29482721
- sti (sticky): sti<1> (third instar larval stage) PMID:15240570; sti<1> PMID:15240570
- Su(H) (Suppressor of Hairless): Su(H)<8> (germline clone) PMID:7590238; Su(H)<2> (germline clone) PMID:7590238
- Su(var)205 (Suppressor of variegation 205): Su(var)205<03> PMID:9844626; Su(var)205<4> PMID:9844626; Su(var)205<5> PMID:9844626; 1 more
- Su(z)12 (Su(z)12): Su(z)12<1> (somatic clone) PMID:17287254
- Tbcb (Tubulin-binding cofactor B): Tbcb<1> (larval stage) PMID:22855530
- tll (tailless): tll<l49> (embryonic stage) PMID:31271353
- trol (terribly reduced optic lobes): trol<p6> PMID:12645928; trol<104> PMID:12645928; trol<p5> PMID:12645928; 4 more
- tws (twins): tws<aar-1> (larval stage) PMID:8505381; tws<60> PMID:19502489
- Uba1 (Ubiquitin activating enzyme 1): Uba1<s3484> (somatic clone) PMID:12818174
- Ubc10 (Ubiquitin conjugating enzyme 10): Ubc10<BG00902> (somatic clone) PMID:12818174
- Ubc2 (Ubiquitin conjugating enzyme 2): Ubc2<k13206> (somatic clone) PMID:12818174
- vnd (ventral nervous system defective): vnd<S1> PMID:2114885
- wake (wide awake): wake<Δ> PMID:25088559
- wcd (wicked): wcd<k07824> (somatic clone) PMID:19430468; wcd<3> (somatic clone) PMID:19430468
- Zif (Zinc-finger protein): Zif<1L15> (somatic clone, increased number) PMID:21074726; Zif<2L745> (somatic clone, increased number) PMID:21074726; Zif<2L497> (somatic clone, increased number) PMID:21074726
- Zw10 (Zeste-white 10): Zw10<5> PMID:24598157

Further genes annotated to more specific terms (163):
abd-A, Abd-B, abs, Acf, Alk, ana2, Ankle2, Antp, aos, AP-2alpha, AP-2sigma, aPKC, Arl2, arm, Arp1, ash2, ato, ball, bcd, bun, cav, Cdc27, Cdk1, CG32069, Cirl,
cno, comm, cry, ctp, Cul4, CycA, CycE, D, D75, da, dap, Dark, DCP2, Dhc64C, dia, dpn, dpp, Dr, Drp1, Dscam1, ed, eg, emc, en, endos,
erm, exd, eya, foxo, fz, Galphai, gcm, GlyRS, Grip75, gsb, Gyc88E, ham, hb, heph, hkb, hpo, hth, hyx, ida, ind, insc, IntS1, IntS8, J16, JIL-1,
jing, KdelR, Klp61F, l(1)19Ed, l(3)A42, l(3)B27, l(3)B55, l(3)C26, l(3)D24, l(3)D67, l(3)D7, l(3)E47, l(3)F58, l(3)G34, l(3)GL45, l(3)H67, l(3)LVC73, l(3)PL13, Lis-1, lok, mahj, mid, mir-124, mir-8, mira,
mnb, mod, moi, mre11, msps, mTor, nab, nbs, neb, nkd, oc, omd, Orc6, osa, p53, path, pbl, pdm2, Pdxk, peo, per, Pi4KIIIalpha, pic, PL26, pnt,
Psn, ptc, qless, RanGAP, Rbbp5, ric8a, rswl, Rx, sav, sea, sim, sip2, sli, slp1, slp2, SoxN, Spc25, spdo, spt4, Spt5, sqz, Sse, Ssrp, stg, svp,
Taf4, Taf9, tefu, tgo, Tre1, trx, ver, vib, Vps35, wg, woc, wts, Xrcc2

Phenotype: neuroblast
Precursor of the central nervous system that derives from the neurogenic region of the ectoderm or the mesectoderm (Doe, 1992; Schmid et al., 1999; Crews, 2019). It produces neurons and/or glia (Doe, 1992; Beckervordersandforth et al., 2008). Neuroblasts may also divide during adult life to regenerate the adult brain (Fernandez-Hernandez et al., 2013).
Identifier: FBbt:00005146
Synonyms: NB; neural stem cell
Parent terms: is a somatic stem cell
Child terms with annotated genes: embryonic neuroblast (34); procephalic neuroblast (43); stage 1 neuroblast (18); stage 2 neuroblast (15); stage 3 neuroblast (22); stage 4 neuroblast (17); stage 5 neuroblast (12); glioblast (10); neuroglioblast (21); larval neuroblast (107); type III neuroblast (1); segmentally-repeated neuroblast (52); type I neuroblast (15)
